Pbx4 (pre B cell leukemia homeobox 4)
Mus musculus, TFLink, small- and large-scale evidence

Targets (1):
Pgk2
